Gene set: cfd
Species: Homo sapiens
Database: Harmonizome dataset GeneRIF Biological Term Annotations
Description: complement factor D (adipsin). The protein encoded by this gene is a member of the trypsin family of peptidases. The encoded protein is a component of the alternative complement pathway best known for its role in humoral suppression of infectious agents. This protein is also a serine protease that is secreted by adipocytes into the bloodstream. Finally, the encoded protein has a high level of expression in fat, suggesting a role for adipose tissue in immune system biology. [provided by RefSeq, Jul 2008] (NCBI Entrez Gene Database, 1675)
Set type: biological term
Association: gene-biological term associations from literature-supported statements describing functions of genes
Measurement: association by literature curation

Genes (2):
- CFD (complement factor D)
- PIKFYVE (phosphoinositide kinase, FYVE-type zinc finger containing)
